Gene list: Myosin XV complex
Species: Homo sapiens
Database: Enrichr library Jensen COMPARTMENTS
Set type: proteins located in a subcellular compartment
Resource: http://compartments.jensenlab.org/

Genes (20):
EPB41, EPB41L1, EPB41L2, EPB41L3, EPB41L5, EZR, FEN1, GJB2, LLGL1, MSN, MYH15, MYO15A, MYO6, MYO7A, OTOF, RDX, SLC26A4, TECTA, TSPAN8, WHRN
